Organism: Homo sapiens
Source: GTRD 20.06
Method: at least one ChIP-seq meta-cluster of the factor in the promoter, -1000 to +100 bp from the transcription start site

Bound genes (3155):
AAMDC AAMP ABCB9 ABCF2 ABHD12 ABHD15 ABHD17C ABI1 ABL2 ABR ABTB2 AC002310.4 AC004771.3 AC004803.1 AC005229.4 AC005256.1 AC005280.1 AC005332.4 AC005486.1 AC005606.2 AC005614.1 AC005759.1 AC005828.5 AC005837.4 AC005920.1
AC006449.2 AC006483.2 AC007405.3 AC007686.3 AC008060.2 AC008443.3 AC008622.2 AC008686.1 AC008808.2 AC009133.2 AC009163.6 AC009560.1 AC009570.1 AC009812.1 AC009961.1 AC010198.1 AC010761.6 AC011468.5 AC012150.1 AC013480.1 AC015813.4 AC016773.1 AC017083.1 AC018653.3 AC020658.5
AC021016.3 AC021188.1 AC021491.3 AC022098.2 AC022146.2 AC022182.1 AC022509.4 AC022916.1 AC026471.4 AC026770.1 AC068234.3 AC068473.5 AC069148.1 AC074212.1 AC078850.2 AC079313.2 AC079336.1 AC084018.2 AC090844.2 AC091045.1 AC091133.3 AC092171.4 AC096920.1 AC097358.2 AC100793.2
AC100835.1 AC104985.1 AC106789.1 AC107373.2 AC108142.1 AC110285.2 AC110285.5 AC110285.6 AC110769.2 AC116021.1 AC116667.1 AC118553.1 AC124067.1 AC127024.2 AC131235.3 AC135048.3 AC137834.2 AC242426.2 AC242426.3 AC242988.1 ACADSB ACAP2 ACAP3 ACBD5 ACIN1
ACKR3 ACOX1 ACSS1 ACTB ACTMAP ACTN1 ACTN4 ACTR3 ACTR8 ACVR1 ADAM10 ADAM11 ADAM22 ADAMTS1 ADAMTS15 ADAMTS16 ADAMTS16-DT ADAMTS3 ADAMTS4 ADAMTS5 ADAMTS9 ADAMTSL1 ADAR ADCY6 ADCY6-DT
ADCYAP1 ADD3 ADGRE3 ADGRE5 ADGRG6 ADGRV1 ADIPOR2 ADIRF ADK ADNP2 ADRA1D ADRM1 AF213884.3 AGBL5 AGFG2 AGO2 AGO3 AGPAT1 AGPAT3 AHCTF1 AHCYL1 AHCYL2 AHDC1 AHNAK AIF1L
AJUBA AK3 AK4 AKAP1 AKAP1-DT AKAP2 AKAP8 AKT2 AKT3 AL023806.1 AL033381.2 AL049597.2 AL117335.1 AL121578.3 AL121761.1 AL136301.1 AL139246.4 AL157400.5 AL158151.3 AL160291.1 AL161729.1 AL161937.1 AL162231.2 AL162713.1 AL355001.2
AL356488.2 AL357078.1 AL358472.4 AL359636.1 AL359764.1 AL449423.1 AL450992.1 AL512598.1 AL513211.1 AL513542.1 AL591845.1 AL645941.1 ALAD ALDH1A2 ALDH1L1 ALDH3A2 ALDOA ALPK2 ALX4 AMDHD1 AMMECR1 AMOTL1 AMPH ANK1 ANKRD11
ANKRD12 ANKRD13B ANKRD17 ANKRD17-DT ANKRD50 ANKRD52 ANKS1B ANKS3 ANO7 ANO8 ANP32A ANP32B ANTXR1 ANTXR2 ANXA3 AP000640.1 AP000692.2 AP000721.2 AP001267.2 AP001363.2 AP001437.1 AP003419.3 AP1S3 AP2S1 AP3B2
AP3D1 AP3M1 AP4S1 AP5M1 APCDD1 APEH APH1A APLF APLN APOLD1 AQP11 ARB2A ARC ARF3 ARFGEF1-DT ARHGAP10 ARHGAP21 ARHGAP24 ARHGAP31-AS1 ARHGAP44 ARHGAP44-AS1 ARHGAP5 ARHGEF1 ARHGEF10 ARHGEF12
ARHGEF17 ARHGEF19 ARHGEF2 ARHGEF2-AS2 ARHGEF28 ARHGEF3 ARHGEF6 ARHGEF9 ARID1A ARID1B ARID2 ARID4A ARID4B ARID5B ARL3 ARL6IP6 ARL8B ARMCX4 ARNT ARRB2 ART5 ARVCF ASB1 ASB2 ASF1B
ASGR1 ASH1L ASPHD1 ASXL1 ATE1 ATF1 ATF6 ATF7 ATF7-NPFF ATG10 ATL2 ATMIN ATN1 ATOH1 ATOH8 ATOSA ATOSB ATP13A3 ATP13A4 ATP1A1-AS1 ATP1A3 ATP1B1 ATP1B2 ATP2A2 ATP2B1
ATP2B3 ATP2C1 ATP5MC2 ATP6V0D1-DT ATP6V1B1 ATP6V1B2 ATP6V1E2 ATP7A ATP8B1 ATPSCKMT ATXN1 ATXN1L ATXN2L ATXN3 ATXN7 AURKC AUTS2 AVPR1B AVPR1B-DT AVPR2 AXIN2 AXL AZI2 B3GALNT2 B3GAT1
B3GNT3 B3GNT4 B4GALNT3 B4GALT6 BAALC BAHCC1 BAIAP2 BAIAP2-DT BAIAP2L1 BAMBI BANP BAP1 BASP1 BASP1-AS1 BATF3 BAZ1B BBC3 BBS4 BBX BCAN-AS2 BCAT1 BCDIN3D-AS1 BCL11B BCL2 BCL2L12
BCL2L2 BCL2L2-PABPN1 BCL3 BCL7A BCL9 BCL9L BCOR BCORL1 BDKRB2 BDNF BEND3 BEND5 BEST1 BEX1 BEX3 BFSP1 BHLHE23 BHLHE40 BHLHE41 BICDL1 BICRA BICRA-AS2 BICRAL BIRC6 BLTP3B
BLVRA BMF BMI1 BMP1 BMP2K BMP2K-DT BMP3 BMP4 BMPER BNC2 BPIFC BRD10 BRD2 BRINP2 BRPF3 BRSK1 BRSK2 BRWD3 BSCL2 BTBD2 BZW1 C10orf95-AS1 C11orf96 C17orf58 C19orf53
C1GALT1C1 C1orf21 C1orf21-DT C1QTNF6 C1R C2orf69 C3orf38 C6orf136 C6orf89 C8orf58 C9orf152 CA13 CA14 CAAP1 CABIN1 CABLES1 CABP1 CACNA2D3 CACNB3 CACNB4 CACNG4 CACNG5 CACNG6 CACNG7 CACNG8
CADM4 CADPS2 CALCR CAMK1D CAMK2B CAMK2D CAMK2G CAMK2N1 CAMK4 CAMKK1 CAMKK2 CAMSAP3 CAMTA2 CAND1 CAP2 CAPN12 CAPRIN2 CAPS2 CARHSP1 CARHSP1-DT CARMIL1 CASC2 CASC3 CASK CASKIN2
CASP9 CAST CASTOR2 CASZ1 CATSPERG CAV1 CBFA2T2 CBX2 CBX3 CBX4 CBX8 CCAR1 CCDC106 CCDC117 CCDC18 CCDC3 CCDC33 CCDC38 CCDC50 CCDC86 CCDC88A CCDC88B CCKBR CCN1 CCND2
CCND3 CCNE2 CCR10 CCSER1 CCT5 CCT6B CCT6P3 CD55 CD63 CD63-AS1 CD81 CD99 CD99P1 CDC14A CDC20B CDC42BPA CDC42EP1 CDC42EP4 CDC42SE1 CDC50A CDCA2 CDH2 CDH22 CDHR1 CDK13
CDK18 CDK4 CDK8 CDK9 CDKL3 CDKN2A CDKN2B-AS1 CDS1 CDYL CDYL-AS1 CEACAM16-AS1 CEBPB CEL CELF1 CELF3 CELF4 CELSR1 CEMIP CEP170 CEP57 CEP72 CEP85L CERKL CEROX1 CERS4
CERS5 CERT1 CES2 CFAP20 CFDP1 CGGBP1 CGNL1 CHAC1 CHCT1 CHD2 CHD3 CHD8 CHD9 CHD9NB CHEK2 CHILL1 CHN2 CHP1 CHPF CHRNA2 CHRNG CHST15 CHST3 CHSY3 CHTF18
CIAO2B CIAPIN1 CILP CIMIP5 CIRBP CISD1 CIZ1 CKAP4 CKB CLCF1 CLDN3 CLDND1 CLIC4 CLOCK CLPX CLSTN3 CMBL CMTM3 CMTR1 CNIH3 CNN1 CNN3 CNNM2 CNNM3 CNOT11
CNOT12 CNR1 CNTNAP1 CNTNAP2 CNTROB COG4 COL12A1 COL13A1 COL14A1 COL1A1 COL25A1 COL25A1-DT COL27A1 COL2A1 COL4A3 COL4A4 COL5A1 COL6A3 COL8A1 COLCA1 COLGALT2 COLQ COQ8B COQ9 CORO1A
CORO1C CORO2B COTL1 CPEB1 CPEB2 CPEB2-DT CPLX2 CPNE2 CPNE5 CPPED1 CPSF7 CPT1C CRACR2B CRAT CREB1 CREB3L1 CREBRF CRHR1 CRIM1 CRIM1-DT CRIP2 CRLF1 CRMP1 CROCC CROCCP3
CRTC1 CRYBG2 CRYZL1 CSAD CSF1 CSNK1E CSNK1G1 CSNK2A2 CST3 CT75 CTBP2 CTCF CTDP1 CTDSP1 CTIF CTNNA1 CTNNA2 CTNNBIP1 CTNND1 CTSH CTSZ CUEDC1 CUEDC2 CUL1 CUL3
CUTA CUX1 CUX2 CXXC4 CXXC5 CYLD CYLD-AS1 CYP1A1 CYP1B1 CYP7B1 CYTH2 DAB1 DACH1 DACT1 DAP DBH-AS1 DBN1 DCAF1 DCAF11 DCBLD1 DCLK1 DCUN1D2 DDI2 DDIT3 DDR1
DDX3X DDX59 DDX59-AS1 DDX6 DEAF1 DEDD DEGS1 DENND2A DENND2B DENND4B DENND4C DEPDC4 DEPDC5 DHPS DHRS13 DHRS3 DHX33 DIPK1B DISC1 DIXDC1 DKK2 DLG3 DLG5 DLK2 DLL3
DLL4 DLX1 DLX2-DT DLX4 DMC1 DMPK DNAAF5 DNAAF8 DNAH10 DNAH2 DNAJB5 DNAJC14 DNAJC27 DNAJC27-AS1 DNAJC6 DNM1 DNM1L DNMT1 DOC2A DOCK10 DOCK11 DOCK7-DT DOCK9 DOK1 DOK4
DOK5 DOT1L DPEP1 DPF3 DPY19L2 DPY19L2P1 DPY19L2P2 DPY19L4 DPYSL2 DPYSL5 DSE DSTN DTNA DTX3 DTX4 DUSP1 DUSP16 DUSP22 DUSP26 DUSP4 DUSP5 DUSP8 DUSP9 DVL3 DYNLL1
DYNLL2 DYRK1A DYRK1B DYRK3 DYRK3-AS1 E2F3 E2F7 EBF1 EBF4 ECEL1 ECI2 ECI2-DT EDA EDARADD EDIL3 EDIL3-DT EEF1A1P23 EEF1A2 EEF1GP7 EFCAB13 EFEMP1 EFHB EFNA1 EGFR EGLN2
EGLN3 EGR2 EHD1 EIF1B EIF3F EIF4A1 EIF4E2 EIF4ENIF1 ELAVL2 ELAVL3 ELF2 ELK1 ELK3 ELOC ELOVL1 ELOVL2-AS1 ELOVL6 EMILIN2 EML2 EMP3 EN1 ENC1 ENO2 ENO3 ENOX1
ENSG00000112541 ENSG00000120709 ENSG00000139323 ENSG00000141858 ENSG00000149557 ENSG00000158169 ENSG00000159216 ENSG00000163156 ENSG00000163602 ENSG00000166272 ENSG00000169093 ENSG00000177822 ENSG00000181222 ENSG00000182257 ENSG00000197182 ENSG00000197912 ENSG00000203497 ENSG00000204055 ENSG00000204422 ENSG00000206120 ENSG00000213888 ENSG00000213904 ENSG00000214559 ENSG00000217801 ENSG00000218586
ENSG00000219491 ENSG00000223495 ENSG00000223635 ENSG00000223725 ENSG00000223734 ENSG00000223804 ENSG00000224277 ENSG00000224311 ENSG00000224441 ENSG00000225039 ENSG00000225264 ENSG00000225407 ENSG00000225511 ENSG00000225760 ENSG00000226054 ENSG00000226386 ENSG00000226478 ENSG00000226864 ENSG00000227195 ENSG00000227198 ENSG00000227938 ENSG00000228043 ENSG00000228393 ENSG00000228485 ENSG00000229539
ENSG00000229931 ENSG00000230084 ENSG00000230098 ENSG00000230641 ENSG00000231294 ENSG00000231566 ENSG00000231881 ENSG00000231920 ENSG00000232046 ENSG00000232104 ENSG00000232789 ENSG00000233058 ENSG00000233547 ENSG00000233797 ENSG00000233871 ENSG00000234350 ENSG00000234685 ENSG00000235189 ENSG00000235501 ENSG00000235924 ENSG00000236153 ENSG00000237004 ENSG00000237419 ENSG00000237453 ENSG00000237863
ENSG00000237980 ENSG00000239332 ENSG00000239985 ENSG00000241990 ENSG00000242797 ENSG00000243766 ENSG00000243993 ENSG00000244627 ENSG00000245322 ENSG00000246982 ENSG00000247317 ENSG00000248092 ENSG00000248222 ENSG00000248278 ENSG00000248503 ENSG00000249240 ENSG00000249330 ENSG00000249599 ENSG00000249650 ENSG00000249669 ENSG00000249740 ENSG00000249898 ENSG00000250222 ENSG00000250344 ENSG00000250432
ENSG00000250622 ENSG00000250654 ENSG00000253395 ENSG00000253477 ENSG00000253553 ENSG00000253669 ENSG00000253720 ENSG00000254979 ENSG00000255552 ENSG00000255864 ENSG00000255921 ENSG00000256514 ENSG00000256591 ENSG00000256725 ENSG00000256948 ENSG00000257126 ENSG00000257129 ENSG00000257252 ENSG00000257488 ENSG00000257520 ENSG00000258086 ENSG00000258101 ENSG00000258256 ENSG00000258655 ENSG00000258691
ENSG00000258777 ENSG00000258982 ENSG00000259115 ENSG00000259319 ENSG00000259347 ENSG00000259348 ENSG00000259826 ENSG00000260148 ENSG00000260213 ENSG00000260338 ENSG00000260572 ENSG00000260584 ENSG00000260641 ENSG00000260657 ENSG00000260742 ENSG00000260806 ENSG00000260927 ENSG00000260992 ENSG00000261202 ENSG00000261416 ENSG00000261485 ENSG00000262099 ENSG00000262481 ENSG00000262651 ENSG00000262879
ENSG00000263293 ENSG00000263884 ENSG00000264300 ENSG00000264538 ENSG00000264589 ENSG00000265028 ENSG00000265179 ENSG00000265316 ENSG00000265451 ENSG00000265888 ENSG00000266473 ENSG00000267299 ENSG00000267395 ENSG00000267519 ENSG00000267642 ENSG00000267750 ENSG00000267952 ENSG00000269303 ENSG00000269519 ENSG00000269961 ENSG00000270504 ENSG00000270562 ENSG00000271200 ENSG00000271380 ENSG00000271857
ENSG00000272139 ENSG00000272205 ENSG00000272250 ENSG00000272438 ENSG00000272502 ENSG00000272562 ENSG00000272822 ENSG00000272969 ENSG00000273062 ENSG00000273129 ENSG00000273270 ENSG00000273340 ENSG00000273345 ENSG00000273537 ENSG00000273961 ENSG00000274020 ENSG00000274269 ENSG00000274396 ENSG00000274760 ENSG00000274864 ENSG00000276229 ENSG00000276496 ENSG00000276609 ENSG00000276670 ENSG00000277444
ENSG00000277694 ENSG00000277782 ENSG00000277809 ENSG00000277830 ENSG00000278334 ENSG00000278966 ENSG00000278995 ENSG00000279140 ENSG00000279271 ENSG00000279306 ENSG00000279393 ENSG00000279430 ENSG00000279450 ENSG00000279491 ENSG00000279601 ENSG00000279781 ENSG00000280122 ENSG00000280229 ENSG00000280233 ENSG00000280247 ENSG00000280303 ENSG00000280530 ENSG00000280607 ENSG00000281348 ENSG00000283234
ENSG00000283563 ENSG00000283619 ENTPD3-AS1 ENTPD6 ENTPD8 ENTREP2 EP300 EPB41L1 EPB41L3 EPCIP-AS1 EPHA10 EPHA2 EPHB4 EPS8L2 ERAP1 ERBB3 ERBIN ERC1 ERC2 ERF ERG ERICH5 ERICH6 ERICH6-AS1 ESAM
ESAM-AS1 ESRRA ETFB ETS1 ETS2 ETV4 ETV5 EVA1A EVA1B EXD1 EXOC2 EXOC3L4 EXOC5 EXOC6B EXOG EXTL3-AS1 EYA4 EZH2 EZR F8 FAAP100 FAAP20 FABP5P3 FADS3 FAM110B
FAM110C FAM111A FAM117B FAM131B-AS2 FAM133B FAM149A FAM161A FAM167A FAM168A FAM171B FAM193A FAM20A FAM222B FAM234A FAM3C FAM76B FANK1 FANK1-AS1 FAR2 FAT1 FBLN1 FBN2 FBN3 FBRSL1 FBXL17
FBXL19 FBXL19-AS1 FBXO11 FBXO15 FBXO2 FBXO31 FBXO36 FBXO41 FBXO44 FBXO46 FBXO48 FBXO7 FBXW7 FCGRT FCHSD2 FDFT1 FER FERMT1 FFAR2 FGD1 FGD5-AS1 FGF2 FGF20 FGF5 FGFR1
FGFRL1 FHL1 FIBP FIGN FIZ1 FKRP FLI1 FLJ30679 FLJ33534 FLT1 FLT3 FMNL3 FN1 FNBP4 FNDC3B FNDC4 FNDC5 FNTA FOSL2 FOXA1 FOXA2 FOXB1 FOXC2 FOXD3 FOXD3-AS1
FOXF1 FOXF2 FOXG1 FOXJ1 FOXJ3 FOXN2 FOXN4 FOXO3 FOXP1 FOXP2 FOXP4 FOXP4-AS1 FOXQ1 FRAS1 FRMD4A FRMD4B FRMD5 FST FSTL1 FTH1 FUCA2 FUNDC2 FUZ FXYD1 FXYD5
FXYD7 FZD2 FZD7 G0S2 G3BP2 GAB1 GABBR1 GABRA2 GABRP GAD2 GADD45B GAL3ST4 GALNT13 GALNT7 GALNT7-DT GALNT8 GALNT9 GAP43 GAS7 GASK1A GATA3 GATA6 GATA6-AS1 GBA1 GCFC2
GCHFR GCNT1 GCOM1 GDAP1 GDAP1L1 GDE1 GDF11 GDF15 GDF5 GDPD2 GEMIN7 GET4 GFI1B GFRA1 GFRA2 GGA1 GGNBP2 GGPS1 GGTA1 GHR GINS3 GIPR GIT1 GJC1 GLCCI1
GLDC GLI3 GLIPR1L2 GLIS3 GLS GMFB GMFG GMPR GNAI1 GNAI2 GNAL GNAO1 GNAO1-DT GNAQ GNAS GNG8 GNPNAT1 GOLGA7B-DT GOLIM4 GON4L GON7 GPAT3 GPATCH8 GPBP1 GPC1-AS1
GPD2 GPER1 GPHN GPM6A GPR137 GPR158 GPR162 GPR19 GPR199P GPR85 GPRC5A GPRC5C GPRIN1 GPSM2 GRAMD1A GRAMD1B GRB10 GRB7 GRIA2 GRID1 GRIK3 GRIN3B GRK3 GRK3-AS1 GRM4
GRM8 GS1-24F4.2 GSC GSE1 GSK3B GSK3B-DT GSN GSTA4 GSTO1 GTF2IRD2B GTPBP3 GUCY1A2 GVQW3 H1-9P H2AZ1 H3-3A H3-3B HAPSTR1 HAS2 HAS2-AS1 HAUS8 HDAC5 HDAC7 HDAC9 HDDC2
HDGFL2 HDGFL3 HDHD3 HEBP2 HECTD1 HECTD2 HELT HEPHL1 HERC2P9 HERC4 HES1 HES6 HEY1 HEYL HGF HGSNAT HHIPL2 HIC1 HIGD2B HIP1R HIPK1 HIPK1-AS1 HIVEP3 HLA-DMA HLA-F-AS1
HLCS HLF HMBOX1 HMCES HMG20A HMG20B HMGA1 HMGA2 HMGB1 HMGCLL1 HMGN2 HNRNPA2B1 HNRNPF HNRNPK HNRNPL HNRNPLL HNRNPU HNRNPUL2 HNRNPUL2-BSCL2 HOTAIRM1 HOXA10-AS HOXA11 HOXA11-AS HOXA13 HOXA3
HOXA4 HOXA9 HOXB-AS1 HOXB2 HOXB5 HOXB7 HOXB8 HOXB9 HOXC-AS2 HOXC5 HOXC6 HOXC9 HOXD10 HOXD11 HPGD HPSE HPSE2 HRC HRH2 HRH3 HS2ST1 HS6ST1 HSCB HSD11B1-AS1 HSD52
HSP90AA1 HSPA6 HSPA8 HSPB8 HTR1B HTR3A HYAL3 ICA1L ID2 ID4 IDNK IDS IER2 IFI27L2 IFNAR2 IFNLR1 IFT88 IGF2BP3 IGFBP2 IGFBP6 IGSF21 IGSF9 IKZF2 IKZF4 IKZF5
IL11 IL11RA IL15 IL15RA IL17RA IL17REL IL20RA IL4I1 ILDR1 ILDR2 ILF3 ILRUN-AS1 INF2 ING2 INHA INHBA INKA2 INPP4B INPP5B INPPL1 INSYN2A INTS6 INTS6-AS1 INTS6L-AS1 INTS9
IPMK IPO8 IQGAP2 IQSEC3 IRF2 IRF2-DT IRF3 IRS2 IRS4 IRX3 IRX4 IRX5 ISLR2 ISM1 IST1 ITGA5 ITGA7 ITGB4 ITGB5 ITM2C ITPK1 ITPR1 ITPR1-DT ITPRID2 ITPRIP
ITSN1 JADE2 JAG1 JARID2 JARID2-AS1 JAZF1 JDP2 JOSD2 JPH1 JPH2 JPH4 JUND KANK1 KANSL1 KANSL1-AS1 KANSL1L KAT2B KAT6A KAT6B KATNAL1 KAZALD1 KAZALD1-DT KAZN KCNA1 KCNA5
KCNA6 KCNA6-AS1 KCNB1 KCNB2 KCNC1 KCNC4-DT KCNG1 KCNG3 KCNH3 KCNH7 KCNIP1 KCNIP2 KCNIP3 KCNJ11 KCNJ2 KCNJ2-AS1 KCNJ4 KCNJ5 KCNJ8 KCNK2 KCNK7 KCNK9 KCNN4 KCNQ1 KCNS2
KCNV1 KCTD15 KCTD8 KCTD9 KDELR1 KDM1B KDM2A KDM3B KHDRBS1 KIAA0040 KIAA0930 KIAA1671 KIF1A KIFC2 KIRREL1 KISS1R KLF10 KLF13 KLF16 KLF3 KLF6 KLF7 KLHDC9 KLHL22 KLHL32
KLHL9 KLK10 KLLN KMT2A KMT2C KMT2E KMT5C KPNA2 KPNB1 KPNB1-DT KRAS KRT5 KRT7 KRT8 KRT80 KRTAP10-10 KRTAP5-AS1 KSR2 L1CAM L3MBTL3 LAMA3 LAMB2 LAMB3 LAMC1 LAMTOR2
LAPTM4A LARGE1 LARP1 LARP6 LBH LBR LBX1-AS1 LCIIAR LCK LCOR LCORL LDB1 LDHA LDLRAD4 LEFTY1 LEMD1 LGI2 LGI4 LGR5 LHFPL2 LHFPL3 LHX6 LHX9 LIG1 LIMD2
LIN28B LIN54 LINC-PINT LINC00365 LINC00602 LINC00707 LINC00877 LINC00941 LINC00970 LINC01022 LINC01089 LINC01128 LINC01132 LINC01144 LINC01145 LINC01152 LINC01227 LINC01275 LINC01353 LINC01460 LINC01567 LINC01607 LINC01686 LINC01779 LINC01833
LINC01915 LINC01962 LINC02003 LINC02028 LINC02044 LINC02076 LINC02202 LINC02268 LINC02288 LINC02381 LINC02506 LINC02572 LINC02709 LINC02739 LINC02985 LINC03057 LINC03146 LINC03234 LINGO1 LITAF LLGL2 LMBR1 LMBRD1 LMF1 LMNA
LMNTD2 LMTK1 LMTK3 LNC-LBCS LNCATV LOC100505942 LOC100506235 LOC101927687 LOC101928782 LOC101929073 LOC101929270 LOC101929408 LOC105370103 LOC105371899 LOC105372253 LOC107985020 LOC122526780 LOC124900256 LOC124900275 LOC124903956 LOC124905092 LOC400622 LOC403312 LOC730098 LONRF1
LONRF3 LOX LOXL1-AS1 LOXL3 LPCAT4 LPIN2 LPL LRBA LRCH1 LRCH2 LRFN2 LRFN4 LRP1 LRRC1 LRRC10B LRRC14 LRRC28 LRRC37B LRRC49 LRRC4B LRRC51 LRRC75B LRRC8B LRRFIP1 LRRK2
LRRN2 LRRN4CL LRSAM1 LRWD1 LSP1 LST1 LTAP1 LTBP3 LTBP4 LURAP1 LUZP1 LYPD1 LYPLA2 LYSMD2 MACF1 MACIR MACROH2A2 MADD MAEL MAFG MAGI2 MAGI2-AS3 MAGIX MAHAC MALT1
MAMSTR MAN1A2 MANEAL MANSC1 MAP1B MAP1LC3B MAP2K1 MAP3K11 MAP3K12 MAP3K14 MAP3K21 MAP7D1 MAPK11 MAPK12 MAPK8 MAPKAPK3 MAPT-IT1 MARCHF1 MARCHF6 MARCHF6-DT MARCHF7 MARF1 MARK1 MARK4 MARVELD1
MAST2 MATK MAX MAZ MBD5 MBD6 MBOAT7 MBTD1 MCAM MCF2L MCF2L2 MCM3 MCOLN3 MDFIC MDH2 MDM2 ME1 MECOM MECP2 MED13L MED24 MED25 MED6 MEF2A MEF2C
MEF2C-AS1 MEGF11 MEIS2 MEIS3 MEST MET METTL21A METTL26 METTL6 MEX3A MEX3B MFAP4 MFGE8 MFSD12 MGST2 MIB1 MICALL1 MICU3 MIDEAS MIDN MIF MILIP MINK1 MIR130AHG MIR132
MIR1538 MIR2113HG MIR212 MIR23A MIR27A MIR3180-5 MIR3188 MIR31HG MIR34AHG MIR378D2HG MIR3912 MIR4425 MIR4453HG MIR4488 MIR449C MIR4500HG MIR4530 MIR4665 MIR4674 MIR4710 MIR4729 MIR4733 MIR4733HG MIR6089 MIR6090
MIR615 MIR6821 MIR9-1HG MIR9-3HG MKLN1 MKNK2 MLEC MLF1-DT MLF2 MLLT1 MLLT10 MLLT3 MLLT6 MMP11 MMP15 MMP16 MMP23B MMP24 MMP25 MMP28 MMRN2 MMS22L MND1 MNT MOB1B
MOCS1 MORF4L1 MOV10 MPC2 MPP2 MPPED2 MPST MRC2 MRI1 MRPL1 MRPL34 MRPL41 MRPS26 MRTFB MSANTD2 MSANTD2-AS1 MSL1 MSRB2 MSRB3 MSX1 MTA3 MTARC2 MTCL1 MTFR1L MTHFD1L
MTHFSD MTMR1 MTNAP1 MTSS2 MTX1 MUC12-AS1 MYB MYH10 MYL3 MYO1B MYO1B-AS1 MYO1C MYO3A MYO5B MYZAP N4BP2 N4BP2L1 N4BP3 NAA40 NAA80 NAB1 NAB2 NACAD NADK2 NAGLU
NALT1 NAMPT NAMPT-AS1 NANOS3 NBEA NCALD NCAM1 NCAM1-AS2 NCAPG2 NCOA1 NCOA2 NCOA7 NCOR2 NDE1 NDEL1 NDNF NDRG4 NDUFA10 NDUFV2-AS1 NEAT1 NEBL NEDD1 NEDD4L NEFL NEIL2
NELFA NEMP2 NEMP2-DT NEO1 NEUROD1 NEUROG1 NEUROG2 NFAT5 NFATC4 NFE2L1 NFE2L1-DT NFE2L2 NFIA NFIB NFIC NFIL3 NFKB1 NFKB2 NFKBIB NFKBID NGFR NHSL1 NHSL2 NHSL3 NIBAN2
NID1 NIFK-AS1 NINJ2-AS1 NIPBL NKAIN1 NKD1 NKILA NKX2-1 NKX2-2 NKX3-1 NKX6-1 NLE1 NLGN1 NLGN2 NLN NNMT NNT NOL11 NOL4 NOL4L NONO NOTCH1 NOVA1 NOVA1-DT NPAS2
NPAS3 NPAS4 NPDC1 NPEPPS NPEPPSP1 NPHS1 NPM1 NPM3 NPPC NPRL3 NPTN NPTX1 NR1D2 NR1H3 NR2C2 NR2F1 NR2F1-AS1 NR2F6 NR3C1 NR3C2 NR4A1 NR4A2 NR4A3 NRAV NRCAM
NREP NRG2 NRIP1 NRSN2 NSD1 NSUN4 NTAN1 NTF3 NTN1 NTN3 NTN4 NTNG1 NTS NUDT22 NUDT4 NUDT9 NUMA1 NUP133 NUP153 NUP155 NUP43 NUP50 NUP50-DT NUP54 NXN
NXNL2 NYAP1 OBSL1 OCIAD1 OGT OLFM2 OLIG1 ONECUT1 ONECUT2 OPA1 OPRL1 OPTN ORC4 ORMDL3 OSBPL10 OSBPL7 OSBPL9 OSMR OST4 OTX1 OXSR1 P2RX4 P3H3 PABIR2 PABIR3
PACSIN1 PACSIN3 PAFAH1B1 PAIP1 PAK1 PAK2 PAK3 PALLD PALM3 PALS2 PAMR1 PAN3 PANK1 PANK2 PANO1 PAPOLA PARD3 PARD6B PARP2 PARP6 PARP8 PATJ PATZ1 PAWR PAX1
PAX3 PAXBP1 PBX1 PBX2 PCBP2 PCBP3 PCDH18 PCDH7 PCF11 PCGF5 PCIF1 PCM1 PCSK2 PDCD4 PDE1B PDE2A PDE3A PDE7B-AS1 PDE8A PDE9A PDF PDGFA PDGFA-DT PDGFB PDGFC
PDK1 PDP1 PDS5A PDXK PDZD2 PEA15 PEAK1 PEBP4-AS1 PER1 PFKP PFN1 PGAP1 PGBD2 PGF PGGT1B PHF21A PHF21B PHF23 PHF24 PHF3 PHF7 PHLDA3 PHLDB1 PHLDB2 PHLPP1
PIEZO1 PIGB PIGBOS1 PIK3AP1 PIK3C2B PIK3CA PIK3CA-DT PIK3CD PIK3CD-AS2 PIK3R1 PIM1 PIP4K2A PIP5KL1 PITPNC1 PITPNM1 PITX2 PJA1 PJA2 PKD1 PKDCC PKIA PKIG PKM PKNOX2-DT PLA2G6
PLAAT1 PLAGL1 PLAU PLAUR PLCB3 PLCB4 PLCD3 PLCH1 PLCL1 PLD3 PLD6 PLEC PLEKHA2 PLEKHA5 PLEKHG1 PLEKHG2 PLEKHG3 PLEKHG4 PLEKHH1 PLEKHO1 PLEKHO2 PLK1 PLPPR2 PLXNA2 PLXNA4
PLXNB1 PLXNB2 PLXNC1 PMAIP1 PMEPA1 PMP22 PNCK PNKD PNMA2 PNN PNPLA2 PNPLA7 PNRC2 POFUT4 POGK POGLUT3 POGZ POLK POLR2F-AS1 POLR2H POMGNT2 PON2 POU2AF3 POU2F2 POU3F2
PPARG PPDPF PPIL3 PPM1A PPM1D PPM1K PPM1K-DT PPM1L PPM1N PPP1CC PPP1R12A PPP1R12A-AS1 PPP1R12C PPP1R16A PPP1R1C PPP1R9A PPP1R9B PPP2R2A PPP2R5B PPP3R1 PPP4R1 PPP4R2 PPP4R3A PPP4R3B PPP4R3B-DT
PPP4R4 PPT2 PRAG1 PRDM10-DT PRDM11 PRDM6 PRDM6-AS1 PRDM8 PRDX1 PRDX4 PRELID3A PREX2 PRICKLE1 PRICKLE2 PRICKLE2-AS3 PRICKLE3 PRIMA1 PRKAA2 PRKAB2 PRKAR1A PRKAR1B PRKCA PRKCD PRKCE PRKCG
PRKCH PRKCZ PRKCZ-DT PRKD2 PRKG1 PRMT7 PROSER2-AS1 PROX1 PRPF40A PRPS2 PRPSAP1 PRR12 PRR14 PRR35 PRR5L PRR7 PRRC2B PRRT1 PRRT4 PRRX1 PRSS27 PRSS35 PRTFDC1 PRTG PRUNE2
PSD2 PSD2-AS1 PSIP1 PSMB3 PSMD10 PSME3IP1 PSMG4 PTBP2 PTCH1 PTCH2 PTEN PTENP1 PTENP1-AS PTGER1 PTGER2 PTGIR PTGIS PTGR3 PTGS2 PTH1R PTK6 PTMA PTMS PTOV1 PTPA
PTPN13 PTPN4 PTPN9 PTPRB PTPRD PTPRD-AS1 PTPRF PTPRS PTX3 PURG PUSL1 PVALB PYGL PYROXD2 QKI QSER1 R3HDM2 R3HDM2-DT R3HDM4 RAB11FIP2 RAB11FIP5 RAB12 RAB15 RAB1A RAB27A
RAB28 RAB34 RAB35 RAB35-AS1 RAB6B RAB8A RABEP1 RABGAP1 RAD17 RAD52 RAD9A RAI1 RAI14 RAI2 RANBP9 RAP1A RAP1GDS1 RAPGEF3 RARG RASD2 RASGRF1 RASGRP2 RASGRP4 RASL10B RASSF2
RASSF3 RASSF3-AS1 RASSF7 RAVER2 RBBP7 RBFOX2 RBM14 RBM14-RBM4 RBM22 RBM3 RBM39 RBMS2 RCAN3 RCBTB2 RCC2 RCN1 RCOR1 RCOR2 RCOR3 RDH10-AS1 RECQL4 REEP4 REL REM2 REPIN1
RETREG1 REV3L RFPL2 RFX3 RFX5 RFX5-AS1 RFX7 RGL2 RGMB RGMB-AS1 RGS17 RGS19 RGS20 RGS3 RGS7 RGS9 RHOBTB1 RHOBTB3 RHOC RHOF RHOQ RHOXF1P1 RHPN1-AS1 RIBC1 RIC1
RIIAD1 RILP RILPL1 RIMKLA RIMKLB RIMS1 RIMS2 RINL RIPOR2 RIPPLY2 RMI1 RN7SK RN7SKP276 RNF121 RNF122 RNF130 RNF150 RNF157-AS1 RNF187 RNF19A RNF207 RNF217 RNF217-AS1 RNF220 RNF43
RNF44 RNFT2 RNPEPL1 RNU4ATAC RNU6-1228P RNU6-312P RNU6-951P RNVU1-1 ROBO1 ROR1 RPAP3 RPL10A RPL12 RPL26P8 RPL38 RPRD1A RPS15 RPS6KA2 RPS6KA3 RPUSD1 RRAGA RRAGD RRAS RREB1 RSF1
RSPH3 RSPO1 RSPRY1 RTN2 RTN4RL1 RUFY3 RUFY4 RUNDC3A RUNDC3B RUNX1T1 RUNX2 RXFP4 RXRA S100A10 S100A2 S1PR1 SACK1A SACK1B SALL1 SALL2 SAMD11 SAMD14 SAMD3 SAMD4B SATB1
SATB2 SAXO1 SAXO5 SCAP SCAPER SCARA3 SCARB1 SCARNA2 SCG3 SCN2B SCN3B SCN4B SCRT1 SCYL1 SCYL2 SDC2 SDC3 SDHAF2 SEC14L1 SEC63 SEH1L SEL1L3 SELENOF SEMA3A SEMA3B
SEMA3F SEMA4B SEMA4C SEMA4D SEMA5B SEMA6D SEMA7A SENP3 SENP6 SEPHS1 SEPTIN10 SEPTIN6 SEPTIN7 SEPTIN7-DT SEPTIN8 SEPTIN9 SERPINE1 SERTAD4 SET SETBP1 SETBP1-DT SETD1B SETD2 SEZ6L2 SFXN2
SFXN5 SGK3 SH2D4A SH3BGRL2 SH3BP2 SH3BP5 SH3D19 SH3GL1 SH3PXD2A SH3PXD2B SHANK1 SHISA5 SHISA7 SHISA8 SHISA9 SHISAL2B SHKBP1 SHMT2 SHOX2 SINHCAF SIPA1L1 SIPA1L3 SIRPA SIRT1 SIRT5
SIX4 SIX5 SKAP2 SKIDA1 SKIL SLBP SLC12A2 SLC12A2-DT SLC12A9 SLC12A9-AS1 SLC16A1 SLC16A2 SLC16A3 SLC16A6 SLC17A5 SLC17A7 SLC1A2 SLC1A4 SLC1A5 SLC1A6 SLC22A23 SLC24A4 SLC25A22 SLC25A45 SLC25A6
SLC26A11 SLC27A1 SLC27A3 SLC29A1 SLC29A2 SLC32A1 SLC35A3 SLC35D3 SLC38A4-AS1 SLC39A1 SLC39A11 SLC3A2 SLC41A3 SLC41A3-AS1 SLC43A1 SLC44A1 SLC44A3 SLC44A3-AS1 SLC46A1 SLC4A2 SLC4A3 SLC4A9 SLC5A4-AS1 SLC66A1 SLC6A1
SLC6A8 SLC7A2-IT1 SLC7A5 SLC7A6OS SLC9A3-OT1 SLC9A5 SLCO2A1 SLCO4A1 SLCO4C1 SLCO5A1 SLCO5A1-AS1 SLFN5 SLITRK3 SLITRK5 SMAD1 SMAD2 SMAD3 SMAD7 SMAGP SMAP2 SMARCA2 SMARCC2 SMARCD1 SMARCD3 SMC1A
SMIM22 SMO SMOC2 SMPD1 SMTNL2 SMYD3 SNAI1 SNAI3 SNAP25 SNAP25-AS1 SNAP29 SNAP91 SNCAIP SNCG SNORA48 SNORD12C SNORD65C SNRPA SNTB1 SNX10-AS1 SNX11 SNX33 SOBP SORCS1 SOWAHC
SOWAHD SOX13 SOX2 SOX5 SOX6 SOX7 SOX8 SP1 SP3 SP6 SP9 SPAG1 SPAG9 SPATS2L SPEG SPINK2 SPIRE2 SPMIP8 SPOCD1 SPOCK3 SPOPL SPP1 SPPL2A SPRED2 SPRY2
SPRY3 SPTAN1 SPTBN1 SPTSSA SRCAP SRCIN1 SRD5A3-AS1 SRPX2 SRRM2 SRRM2-AS1 SRSF10 SSBP2 SSBP3 SSBP4 SSC5D SSTR3 SSX2IP ST13 ST3GAL2 ST6GALNAC2 STAC STAG1 STAG1-DT STARD13 STARD3
STAT6 STAU1 STIM2 STK25 STK32A STK32B STK32C STMN3 STOX2 STRA6 STRN STRN3 STRN4 STX10 STX16 STX16-NPEPL1 STX6 STXBP5L STYK1 STYX STYXL1 SUB1 SURF1 SURF2 SUSD4
SUV39H1 SUZ12 SV2C SVEP1 SYCE1L SYCN SYDE2 SYNC SYNCRIP SYNGAP1 SYNGR3 SYNGR4 SYNJ2 SYNPO SYPL2 SYT14 SYT2 SYT3 SYT5 TAB2 TAF1 TAF9 TAFA2 TAFA4 TAGLN
TAGLN2 TALDO1 TBC1D10B TBC1D16 TBC1D30 TBC1D5 TBC1D8 TBC1D8B TBCC TBKBP1 TBL1XR1 TBX1 TBX3 TC2N TCEAL9 TCF12 TCF4 TCF7 TCF7L1 TCF7L2 TCP11L1 TDH TDH-AS1 TEAD4 TEDC1
TELO2 TENM3 TENM4 TENT4A TES TEX264 TEX9 TFAP2A TFAP4 TFB2M TFCP2 TFE3 TFEB TGFA TGFB1 TGFB3 TGFBR2 TGFBR3 TGIF1 TGILR THAP12 THBS3 THOC1 THOC7 THRA
THSD7A THUMPD2 TIAF1 TIAM1 TIGD1 TIGD2 TIMM21 TIMP1 TIPE1 TIPIN TLCD1 TLCD3A TLCD3B TLCD4 TLCD4-RWDD3 TLE1 TLE1-DT TLE5 TLE6 TLK1 TLK2 TLNRD1 TLX1 TLX1NB TMBIM1
TMBIM6 TMC6 TMED5 TMED7 TMED7-TICAM2 TMEM132A TMEM132E-DT TMEM134 TMEM135 TMEM163 TMEM164 TMEM168 TMEM178A TMEM181 TMEM184A TMEM198 TMEM198B TMEM200A TMEM200B TMEM217 TMEM237 TMEM245 TMEM25 TMEM250 TMEM255B
TMEM256 TMEM30A-DT TMEM35B TMEM37 TMEM39B TMEM44 TMEM59L TMEM65 TMEM70 TMEM74B TMEM86A TMEM91 TMOD4 TMSB15B TMUB1 TNFAIP2 TNFAIP8 TNFRSF1A TNIP2 TNK2 TNNT1 TNRC18 TNRC6A TNRC6B TNS1
TNS2 TNS2-AS1 TNXB TOP2B TOP6BL TP53BP2 TP53I13 TP73-AS2 TPBG TPBGL TPD52 TPI1 TPM1 TPM2 TPMT TRABD2B TRAF3IP2-AS1 TRAM2 TRAM2-AS1 TRAPPC1 TRAPPC9 TRARG1 TRAV12-2 TRDMT1 TRERF1
TRIB1 TRIB3 TRIM24 TRIM36 TRIM41 TRIM45 TRIM56 TRIM62 TRIM67 TRIM7 TRIM9 TRIO TRIP12 TRIP6 TRMU TRO TRPA1 TRPC4 TRPC4AP TRPS1 TRPT1 TSC1 TSC22D1 TSC22D1-AS1 TSC22D3
TSC22D4 TSEN54 TSHZ1 TSHZ3 TSKU TSKU-AS1 TSPAN5 TSPY26P TST TTC23 TTC36-AS1 TTC39C TTC39C-AS1 TTC6 TTC9 TTC9-DT TTC9C TTLL12 TTYH1 TUBA1C TUBB2B TUBB4A TUBB4B TUBGCP5 TULP4
TUT4 TXLNB TXNDC17 TXNIP TXNL1 TYRO3 U2AF2 UBAP2L UBB UBC UBE2B UBE2E2-DT UBE2E3 UBE2H UBE2L5 UBE2Q1 UBE2Q2P12 UBE2R2 UBE2S UBE2Z UBE4B UBL3 UBL4A UBQLN4 UBTD2
UBTF UBXN6 UFL1 UFSP1 UGP2 UNC45A UNC5C UNC80 UPP2 URM1 USF2 USP11 USP12 USP14 USP22 USP27X USP27X-DT USP32 USP34 USP34-DT USP38 USP38-DT USP47 USP49 USP54
USP9X UST UTP18 UTP4 UTRN UTS2B VAMP2 VASP VAT1 VAX2 VCAN VCF1 VGLL3 VILL VIM VIPR2 VIRMA VIRMA-DT VLDLR VLDLR-AS1 VOPP1 VPS13B VPS13B-DT VPS26A VPS4B
VPS54 VSIG10 VSTM2A VWA7 WAC WBP2 WDFY3 WDFY3-AS2 WDR26 WDR43 WDR45 WDR6 WDR7 WDR87 WIF1 WIPF1 WIPF2 WLS WNT10A WNT10B WNT7B WNT9A WRN WSB2 WSCD1
WTIP WWC2 WWC2-AS2 WWTR1 WWTR1-AS1 XKR4 XKR7 XNDC1N XPNPEP3 XPO1 XPOT YAP1 YAP1-DT YJU2 YPEL4 YWHAB YWHAH YWHAQ YWHAZ YY1 Y_RNA Z82244.2 ZBTB10 ZBTB12 ZBTB14
ZBTB18 ZBTB2 ZBTB20 ZBTB20-AS4 ZBTB34 ZBTB4 ZBTB41 ZBTB42 ZBTB44 ZBTB44-DT ZBTB7A ZC3H12C ZC3HAV1 ZCCHC24 ZCWPW2 ZDHHC2 ZEB1 ZEB1-AS1 ZEB2 ZEB2-AS1 ZFAND5 ZFAS1 ZFHX3 ZFHX4 ZFHX4-AS1
ZFP36L1 ZFPM2 ZFTRAF1 ZFX ZFX-AS1 ZFYVE1 ZFYVE16 ZFYVE9 ZIC2 ZKSCAN2 ZKSCAN3 ZMIZ1 ZMYM2 ZMYM5 ZNF143 ZNF143-AS1 ZNF148 ZNF160 ZNF205 ZNF213-AS1 ZNF217 ZNF24 ZNF274 ZNF277 ZNF280B
ZNF280D ZNF318 ZNF331 ZNF333 ZNF354B ZNF384 ZNF385A ZNF395 ZNF396 ZNF407-AS1 ZNF423 ZNF432 ZNF444 ZNF462 ZNF467 ZNF503-AS1 ZNF503-AS2 ZNF507 ZNF521 ZNF524 ZNF546 ZNF566 ZNF566-AS1 ZNF580 ZNF581
ZNF608 ZNF641 ZNF652 ZNF652-AS1 ZNF674 ZNF674-AS1 ZNF704 ZNF71 ZNF710 ZNF764 ZNF768 ZNF775 ZNF777 ZNF780A ZNF782 ZNF787 ZNF821 ZNF827 ZNF839 ZNF853 ZNF860 ZNF862 ZNF865 ZNFX1 ZNRF2
ZSWIM2 ZSWIM6 ZSWIM9 ZYX ZZZ3

Factor: ZNF398 (zinc finger protein 398)
